# monocytic leukemia

Organism: Homo sapiens
Source: Harmonizome dataset DISEASES Text-mining Gene-Disease Association Evidence Scores
Set type: disease
Association: gene-disease associations from automated text-mining of biomedical literature
Measurement: association by text-mining

Genes (227):
KAT6A, LYZ, MLLT10, BRPF1, MLLT3, CD33, MYB, CD300LF, NCOA2, ZNF580, BRD1, CLP1, RBM12, EP300, FUT4, BLTP2, RPP21, CAB39L, SH3GL1, TNF, ITGAM, NCAM1, FLT3, CD68, MPO,
MYO1F, F3, TLR4, TRIM39-RPP21, IL1B, CREBBP, NCKIPSD, SIGLEC15, ELL, KMT2A, CD22, CD7, PGM1, SKAP1, PPP1R15B, SEMA4B, CARD17P, CD19, CD9, CD34, CAPRIN1, NOMO1, CD14, CSF2, CCL2,
SLC75A1, NUP98, H2AC7, H2AC14, H2AZ2, H2AB2, H2AB1, MACROH2A2, H2AC12, KAT6B, H2AJ, CD86, H2AC17, H2AC8, H2AC4, SPI1, H2AC11, ANXA2, DDX10, SCARB2, MACROH2A1, OLR1, CD36, OAT, ITGAX,
ANXA5, SCARB1, CXCL14, LY96, MYD88, THBD, MLLT6, CD80, VCAM1, SERPINB2, PRODH, SPINT2, GPX7, PPAN-P2RY11, P2RY11, SEPTIN6, HDAC10, S100A9, DNTT, GAL3ST1, TNFSF9, FER, ITGAD, CIRBP, TLR2,
TK1, CASP3, HOXA4, AGO2, PSMA6, BCL2L12, DHFR, CD40, PSMD4, TRAF4, ABCA1, TIMD4, DUOXA1, PHF1, CD38, IL6, CD4, CD24, PHYH, JUN, NME1-NME2, DOT1L, CD44, DCTD, CD163,
GP1BA, P2RX2, KAT5, MAPK7, CXCL8, CASP2, ILF3, EPS15, E2F1, LIF, PDCD5, CD1A, MLLT1, SAMM50, HOXD9, CD83, SLC25A4, LDB3, HAVCR1, HOXA9, HSD17B4, GPHN, ABCG1, EGR1, SERPINB8,
PTPRJ, NME2, PHF6, IL1A, PTPRC, CDC37, RUNX1, HMGB2, RARA, GPC1, XAF1, TOP2B, IRAK3, RGMB, P2RX3, SEMA6C, TFRC, DNMT3A, MMP9, ICAM1, CDKN1A, CCL25, PICALM, TSG101, PREB,
BAX, ETS1, AMFR, ABCB1, PEG10, DNMT3B, TNFRSF25, SELE, PARP1, MX2, ALPG, ALPP, ALPL, PTPN11, CSF1R, MAD2L2, SKAP2, YARS1, CCL1, ERG, FXYD1, LYN, PF4, SEPTIN9, CD37,
TYROBP, MAPK8, LAMB3, IRAK4, BBOX1, PIM2, NCOR1, KCNA5, LGALS1, PTEN, PLAUR, FMOD, BBC3, CFI, SEPTIN5, TIE1, IL12B, JMJD6, HLA-A, CD48, F2, LTB4R, P2RY2, ITGA5, KLK6,
TNFRSF12A, TLR8
